Pyruvate Dehydrogenase Complex Deficiency Disease
Homo sapiens, Enrichr library DisGeNET

Set type: genes associated with a disease
Resource: https://www.disgenet.org

Genes (15):
- CHPT1 (choline phosphotransferase 1)
- DHDDS (dehydrodolichyl diphosphate synthase subunit)
- DLAT (dihydrolipoamide S-acetyltransferase)
- DLD (dihydrolipoamide dehydrogenase)
- ECHS1 (enoyl-CoA hydratase, short chain 1)
- HSD17B6 (hydroxysteroid 17-beta dehydrogenase 6)
- PDHA1 (pyruvate dehydrogenase E1 subunit alpha 1)
- PDHB (pyruvate dehydrogenase E1 subunit beta)
- PDHX (pyruvate dehydrogenase complex component X)
- PDP1 (pyruvate dehydrogenase phosphatase catalytic subunit 1)
- PDX1 (pancreatic and duodenal homeobox 1)
- PPP1R2C (PPP1R2 family member C)
- REG1A (regenerating family member 1 alpha)
- SLC9A6 (solute carrier family 9 member A6)
- TXNRD1 (thioredoxin reductase 1)
